TRK1 (Saccharomyces cerevisiae): relations recorded in curated interaction databases

TRK1 interacts with CCR4 (BioGRID) [PMID 29158339]; ENO1 (BioGRID) [PMID 16962558]; SSA1 (IntAct) [PMID 19536198]; SSA2 (IntAct) [PMID 19536198].